GOBP_SPINDLE_ASSEMBLY_INVOLVED_IN_FEMALE_MEIOSIS
Homo sapiens, MSigDB 2026.2.Hs, GO biological process

spindle assembly involved in female meiosis

Exact source: GO:0007056

Members (8):
DCAF13 DDB1 NDC80 PTEN SKA1 SKA2 SKA3 TUBB8
